Gene set: myelination in peripheral nervous system
Species: Homo sapiens
Database: Harmonizome dataset GO Biological Process Annotations 2015
Description: The process in which neuronal axons and dendrites become coated with a segmented lipid-rich sheath (myelin) to enable faster and more energetically efficient conduction of electrical impulses. The sheath is formed by the cell membranes of Schwann cells in the peripheral nervous system. Adjacent myelin segments are separated by a non-myelinated stretch of axon called a node of Ranvier. (Gene Ontology, GO_0022011)
Link: http://amigo.geneontology.org/amigo/term/GO:0022011
Set type: biological process

Genes (13):
- ADAM22 (ADAM metallopeptidase domain 22)
- ARHGEF10 (Rho guanine nucleotide exchange factor 10)
- DAG1 (dystroglycan 1)
- ILK (integrin linked kinase)
- LAMA2 (laminin subunit alpha 2)
- LGI4 (leucine rich repeat LGI family member 4)
- MYOC (myocilin)
- NF1 (neurofibromin 1)
- PARD3 (par-3 family cell polarity regulator)
- POU3F1 (POU class 3 homeobox 1)
- POU3F2 (POU class 3 homeobox 2)
- SIRT2 (sirtuin 2)
- SKI (SKI proto-oncogene)
